Organism: Homo sapiens
Source: Harmonizome dataset Reactome Pathways 2024
Set type: pathway
Association: protein-pathway associations from curated pathways
Measurement: association by literature curation

Genes (82):
- ITGA2B (integrin subunit alpha 2b)
- CAMK2B (calcium/calmodulin dependent protein kinase II beta)
- DUSP8 (dual specificity phosphatase 8)
- NF1 (neurofibromin 1)
- AGK (acylglycerol kinase)
- VCL (vinculin)
- RAP1B (RAP1B, member of RAS oncogene family)
- TENT4A (terminal nucleotidyltransferase 4A)
- AP3B1 (adaptor related protein complex 3 subunit beta 1)
- AGTRAP (angiotensin II receptor associated protein)
- FGB (fibrinogen beta chain)
- DUSP7 (dual specificity phosphatase 7)
- MAPK1 (mitogen-activated protein kinase 1)
- MARK3 (microtubule affinity regulating kinase 3)
- SHOC2 (SHOC2 leucine rich repeat scaffold protein)
- SRC (SRC proto-oncogene, non-receptor tyrosine kinase)
- FGA (fibrinogen alpha chain)
- ACTG1 (actin gamma 1)
- KSR1 (kinase suppressor of ras 1)
- CAMK2G (calcium/calmodulin dependent protein kinase II gamma)
- FN1 (fibronectin 1)
- MRAS (muscle RAS oncogene homolog)
- APBB1IP (amyloid beta precursor protein binding family B member 1 interacting protein)
- FAM114A2 (family with sequence similarity 114 member A2)
- PPP1CB (protein phosphatase 1 catalytic subunit beta)
- PPP1CC (protein phosphatase 1 catalytic subunit gamma)
- YWHAB (tyrosine 3-monooxygenase/tryptophan 5-monooxygenase activation protein beta)
- NRAS (NRAS proto-oncogene, GTPase)
- CSK (C-terminal Src kinase)
- JAK2 (Janus kinase 2)
- KIAA1549 (KIAA1549)
- ACTB (actin beta)
- FGG (fibrinogen gamma chain)
- PEBP1 (phosphatidylethanolamine binding protein 1)
- CAMK2A (calcium/calmodulin dependent protein kinase II alpha)
- PHB1 (prohibitin 1)
- DUSP9 (dual specificity phosphatase 9)
- ARRB2 (arrestin beta 2)
- DUSP16 (dual specificity phosphatase 16)
- MAP3K11 (mitogen-activated protein kinase kinase kinase 11)
- TRIM24 (tripartite motif containing 24)
- SND1 (staphylococcal nuclease and tudor domain containing 1)
- CLCN6 (Cl-/H+ antiporter 6)
- PAPSS1 (3'-phosphoadenosine 5'-phosphosulfate synthase 1)
- ARAF (A-Raf proto-oncogene, serine/threonine kinase)
- AGGF1 (angiogenic factor with G-patch and FHA domains 1)
- AKAP9 (A-kinase anchoring protein 9)
- ESRP1 (epithelial splicing regulatory protein 1)
- QKI (QKI, KH domain containing RNA binding)
- KSR2 (kinase suppressor of ras 2)
- BRAP (BRCA1 associated protein)
- CAMK2D (calcium/calmodulin dependent protein kinase II delta)
- TLN1 (talin 1)
- VWF (von Willebrand factor)
- MAPK3 (mitogen-activated protein kinase 3)
- SPRED3 (sprouty related EVH1 domain containing 3)
- FXR1 (FMR1 autosomal homolog 1)
- MPRIP (myosin phosphatase Rho interacting protein)
- BRAF (B-Raf proto-oncogene, serine/threonine kinase)
- MAP2K1 (mitogen-activated protein kinase kinase 1)
- RAF1 (Raf-1 proto-oncogene, serine/threonine kinase)
- RAP1A (RAP1A, member of RAS oncogene family)
- IQGAP1 (IQ motif containing GTPase activating protein 1)
- ARRB1 (arrestin beta 1)
- KRAS (KRas proto-oncogene, GTPase)
- MAP2K2 (mitogen-activated protein kinase kinase 2)
- ATG7 (autophagy related 7)
- ITGB3 (integrin subunit beta 3)
- KDM7A (lysine demethylase 7A)
- LMNA (lamin A/C)
- CALM1 (calmodulin 1)
- CNKSR1 (connector enhancer of kinase suppressor of Ras 1)
- ZC3HAV1 (zinc finger CCCH-type containing, antiviral 1)
- SPRED2 (sprouty related EVH1 domain containing 2)
- CNKSR2 (connector enhancer of kinase suppressor of Ras 2)
- TRAK1 (trafficking kinesin protein 1)
- DUSP6 (dual specificity phosphatase 6)
- DUSP10 (dual specificity phosphatase 10)
- HRAS (HRas proto-oncogene, GTPase)
- BCL2L11 (BCL2 like 11)
- FAM131B (family with sequence similarity 131 member B)
- SPRED1 (sprouty related EVH1 domain containing 1)

Gene set: Oncogenic MAPK signaling
Link: https://reactome.org/PathwayBrowser/#/R-HSA-6802957
